Organism: Drosophila melanogaster
Source: Alliance of Genome Resources disease annotations
Evidence codes: IEA electronic annotation

Associated genes (1):
- Ugalt (UDP-galactose transporter): implicated via orthology, IEA based on SLC35A2 (Hsa)

Disease: congenital disorder of glycosylation type IIm
A congenital disorder of glycosylation type II that is characterized by infantile onset seizures, hypsarrhythmia, hypotonia, and severe intellectual disability with lack of speech and that has material basis in X-linked dominant inheritance of hemizygous or heterozygous mutation in the SLC35A2 gene on chromosome Xp11.23.
Identifier: DOID:0070265
Synonyms: CDG2M; CDG IIm; CDGIIm; CDG syndrome type IIm; congenital disorder of glycosylation type 2M; DEE22
Parent terms: is a congenital disorder of glycosylation type II; is a early infantile epileptic encephalopathy; is a X-linked dominant disease; is a developmental and epileptic encephalopathy
